Organism: Danio rerio
Source: Alliance of Genome Resources disease annotations
Evidence codes: IEA electronic annotation

Associated genes (2):
- lpar6a (lysophosphatidic acid receptor 6a): implicated via orthology, IEA based on LPAR6 (Hsa)
- lpar6b (lysophosphatidic acid receptor 6b): implicated via orthology, IEA based on LPAR6 (Hsa)

Disease: hypotrichosis 8
A hypotrichosis has material basis in a autosomal recessive mutation of the LPAR6 gene on chromosome 13q14.2.
Identifier: DOID:0110705
Synonyms: HYPT8; LAH3; localized hypotrichosis, autosomal recessive 3; LPAR6-RELATED DISORDER
Parent terms: is a autosomal recessive disease; is a hypotrichosis
